Organism: Homo sapiens
Source: Harmonizome dataset Reactome Pathways 2024
Set type: pathway
Association: protein-pathway associations from curated pathways
Measurement: association by literature curation

Genes (41):
- DNMT1 (DNA methyltransferase 1)
- DNMT3A (DNA methyltransferase 3 alpha)
- DNMT3B (DNA methyltransferase 3 beta)
- EED (embryonic ectoderm development)
- EZH2 (enhancer of zeste 2 polycomb repressive complex 2 subunit)
- GSDME (gasdermin E)
- H2AB1 (H2A.B variant histone 1)
- H2AC14 (H2A clustered histone 14)
- H2AC18 (H2A clustered histone 18)
- H2AC20 (H2A clustered histone 20)
- H2AC4 (H2A clustered histone 4)
- H2AC6 (H2A clustered histone 6)
- H2AC7 (H2A clustered histone 7)
- H2AJ (H2A.J histone)
- H2AX (H2A.X variant histone)
- H2AZ2 (H2A.Z variant histone 2)
- H2BC1 (H2B clustered histone 1)
- H2BC11 (H2B clustered histone 11)
- H2BC12 (H2B clustered histone 12)
- H2BC12L (H2B clustered histone 12 like)
- H2BC13 (H2B clustered histone 13)
- H2BC14 (H2B clustered histone 14)
- H2BC15 (H2B clustered histone 15)
- H2BC17 (H2B clustered histone 17)
- H2BC21 (H2B clustered histone 21)
- H2BC26 (H2B clustered histone 26)
- H2BC3 (H2B clustered histone 3)
- H2BC4 (H2B clustered histone 4)
- H2BC5 (H2B clustered histone 5)
- H2BC9 (H2B clustered histone 9)
- H3-3A (H3.3 histone A)
- H3C15 (H3 clustered histone 15)
- H3C8 (H3 clustered histone 8)
- H4C1 (H4 clustered histone 1)
- POLA1 (DNA polymerase alpha 1, catalytic subunit)
- POLA2 (DNA polymerase alpha 2, accessory subunit)
- PRIM1 (DNA primase subunit 1)
- PRIM2 (DNA primase subunit 2)
- RBBP4 (RB binding protein 4, chromatin remodeling factor)
- RBBP7 (RB binding protein 7, chromatin remodeling factor)
- SUZ12 (SUZ12 polycomb repressive complex 2 subunit)

Gene set: Defective pyroptosis
Link: https://reactome.org/PathwayBrowser/#/R-HSA-9710421
